MTHFD1L (Homo sapiens): relations recorded in MSigDB transcription factor motif sets

MTHFD1L has its expression controlled by E4F1; PAX3; SP1.